microRNA set: negative regulation by host of viral transcription (GO:0043922)
Species: Rattus norvegicus
Database: miEAA, GO Annotations indirect mature

microRNAs (8):
- rno-let-7a-5p
- rno-let-7d-3p
- rno-let-7d-5p
- rno-let-7e-5p
- rno-miR-29a-3p
- rno-miR-29b-1-5p
- rno-miR-494-3p
- rno-miR-9a-5p
